Organism: Homo sapiens
Source: Harmonizome dataset Phosphosite Textmining Biological Term Annotations
Set type: biological term
Association: protein-biological term associations by occurrence of biological term in abstracts of publications describing phosphosite on protein
Measurement: association by text-mining

Genes (75):
- MAPK1 (mitogen-activated protein kinase 1)
- MAPK14 (mitogen-activated protein kinase 14)
- ESPL1 (extra spindle pole bodies like 1, separase)
- CXCR4 (C-X-C motif chemokine receptor 4)
- SRC (SRC proto-oncogene, non-receptor tyrosine kinase)
- STAT5A (signal transducer and activator of transcription 5A)
- KIT (KIT proto-oncogene, receptor tyrosine kinase)
- HOXA9 (homeobox A9)
- ATM (ATM serine/threonine kinase)
- ALK (ALK receptor tyrosine kinase)
- PCBP2 (poly(rC) binding protein 2)
- PTK2 (protein tyrosine kinase 2)
- MYC (MYC proto-oncogene, bHLH transcription factor)
- H3-3B (H3.3 histone B)
- IKBKB (inhibitor of nuclear factor kappa B kinase subunit beta)
- PTK2B (protein tyrosine kinase 2 beta)
- FGFR1 (fibroblast growth factor receptor 1)
- CHUK (component of inhibitor of nuclear factor kappa B kinase complex)
- RIPK2 (receptor interacting serine/threonine kinase 2)
- JAK2 (Janus kinase 2)
- RPA2 (replication protein A2)
- PRKG2 (protein kinase cGMP-dependent 2)
- GSK3B (glycogen synthase kinase 3 beta)
- NFKBIA (NFKB inhibitor alpha)
- CHEK2 (checkpoint kinase 2)
- SH2B3 (SH2B adaptor protein 3)
- NOTCH1 (notch receptor 1)
- GATA1 (GATA binding protein 1)
- DOK2 (docking protein 2)
- PDGFRB (platelet derived growth factor receptor beta)
- NOS3 (nitric oxide synthase 3)
- MAPK8 (mitogen-activated protein kinase 8)
- RB1 (RB transcriptional corepressor 1)
- CREB1 (cAMP responsive element binding protein 1)
- PDLIM2 (PDZ and LIM domain 2)
- STAT1 (signal transducer and activator of transcription 1)
- SETDB1 (SET domain bifurcated histone lysine methyltransferase 1)
- CD79A (CD79a molecule)
- FANCD2 (FA complementation group D2)
- ETV6 (ETS variant transcription factor 6)
- MAPK3 (mitogen-activated protein kinase 3)
- HSP90AB1 (heat shock protein 90 alpha family class B member 1)
- RUNX1 (RUNX family transcription factor 1)
- FLT3 (fms related receptor tyrosine kinase 3)
- CHEK1 (checkpoint kinase 1)
- H2AX (H2A.X variant histone)
- RMDN3 (regulator of microtubule dynamics 3)
- EIF4EBP1 (eukaryotic translation initiation factor 4E binding protein 1)
- FANCG (FA complementation group G)
- FYB1 (FYN binding protein 1)
- TP53 (tumor protein p53)
- BMX (BMX non-receptor tyrosine kinase)
- AKT1 (AKT serine/threonine kinase 1)
- SKAP2 (src kinase associated phosphoprotein 2)
- ABL1 (ABL proto-oncogene 1, non-receptor tyrosine kinase)
- CSF1R (colony stimulating factor 1 receptor)
- SMAD3 (SMAD family member 3)
- EPOR (erythropoietin receptor)
- RPS6 (ribosomal protein S6)
- CSF3R (colony stimulating factor 3 receptor)
- RELA (RELA proto-oncogene, NF-kB subunit)
- RUNX2 (RUNX family transcription factor 2)
- FANCM (FA complementation group M)
- FCRL3 (Fc receptor like 3)
- RASGRP1 (RAS guanyl releasing protein 1)
- STAT3 (signal transducer and activator of transcription 3)
- ESR1 (estrogen receptor 1)
- THEMIS2 (thymocyte selection associated family member 2)
- NCF4 (neutrophil cytosolic factor 4)
- PTPN11 (protein tyrosine phosphatase non-receptor type 11)
- BCR (BCR activator of RhoGEF and GTPase)
- H3C1 (H3 clustered histone 1)
- FGFR2 (fibroblast growth factor receptor 2)
- MPL (MPL proto-oncogene, thrombopoietin receptor)
- H2BC15 (H2B clustered histone 15)

Gene set: marrow
1: A soft highly vascular modified connective tissue that occupies the cavities and cancellous part of most bones. 2: The substance of the spinal cord. (BRENDA Tissue and Enzyme Source Ontology, BTO_0000829)
